Organism: Xenopus tropicalis
Source: Gene Ontology annotations
Aspect: cellular component
Evidence codes: IBA biological aspect of ancestor; IEA electronic annotation; ISS sequence or structural similarity

Genes annotated directly (7):
- mrpl51: part of, ISS
- mrpl52: part of, IEA; IBA
- mrpl45: part of, ISS
- mrpl40: part of, IEA
- mrpl41: part of, IEA; IBA
- mrpl55: part of, IEA; IBA
- mrpl22: part of, ISS; IBA

Genes annotated directly: part of, IBA (24):
mrpl1, mrpl53, mrpl21, mrps30, mrpl3, mrpl38, mrpl19, mrpl43, mrpl46, mrpl28, mrpl16, mrpl15, mrpl27, mrpl23, mrpl4, mrpl10, mrpl12, mrpl54, mrpl49, mrpl42, mrpl17, mrpl2, mrpl13, mrpl11

GO term: mitochondrial large ribosomal subunit
The larger of the two subunits of a mitochondrial ribosome. Two sites on the ribosomal large subunit are involved in translation: the aminoacyl site (A site) and peptidyl site (P site).
Identifier: GO:0005762
Parent terms: is a organellar large ribosomal subunit; is a mitochondrial protein-containing complex; part of mitochondrial ribosome
